Organism: Homo sapiens
Source: Harmonizome dataset Sanger Dependency Map Cancer Cell Line Proteomics
Set type: cell line
Association: gene-cell line associations by differential expression of genes across cell lines
Measurement: protein expression by mass spectrometry

Higher abundance (95):
- SPOCK2 (SPARC (osteonectin), cwcv and kazal like domains proteoglycan 2)
- NUCLEOLINP2 (nucleolin pseudogene 2)
- JAM3 (junctional adhesion molecule 3)
- LOC105374084
- ABHD11 (abhydrolase domain containing 11)
- ANXA9 (annexin A9)
- P4HB (prolyl 4-hydroxylase subunit beta)
- TRAPPC12 (trafficking protein particle complex subunit 12)
- BAD (BCL2 associated agonist of cell death)
- SLC75A1 (solute carrier family 75 member 1)
- TMEM65 (transmembrane protein 65)
- TSR1 (TSR1 ribosome maturation factor)
- PRTFDC1 (phosphoribosyl transferase domain containing 1)
- LONP1 (lon peptidase 1, mitochondrial)
- CLU (clusterin)
- RTN3 (reticulon 3)
- ABHD10 (abhydrolase domain containing 10, depalmitoylase)
- NIPSNAP3A (nipsnap homolog 3A)
- MYH14 (myosin heavy chain 14)
- RAB39A (RAB39A, member RAS oncogene family)
- DHCR24 (24-dehydrocholesterol reductase)
- CIB1 (calcium and integrin binding 1)
- PPL (periplakin)
- ECI1 (enoyl-CoA delta isomerase 1)
- DNAJB2 (DnaJ heat shock protein family (Hsp40) member B2)
- VMA22 (vacuolar ATPase assembly factor VMA22)
- TMCC3 (transmembrane and coiled-coil domain family 3)
- NGFR (nerve growth factor receptor)
- SLC25A10 (solute carrier family 25 member 10)
- TUBB4A (tubulin beta 4A class IVa)
- DTNA (dystrobrevin alpha)
- MXRA7 (matrix remodeling associated 7)
- VMA12 (vacuolar ATPase assembly factor VMA12)
- LCN2 (lipocalin 2)
- ESYT1 (extended synaptotagmin 1)
- DPM1 (dolichyl-phosphate mannosyltransferase subunit 1, catalytic)
- TMEM245 (transmembrane protein 245)
- ACSF2 (acyl-CoA synthetase family member 2)
- ISOC2 (isochorismatase domain containing 2)
- RMDN1 (regulator of microtubule dynamics 1)
- MSLN (mesothelin)
- LAMTOR1 (late endosomal/lysosomal adaptor, MAPK and MTOR activator 1)
- SYNPO (synaptopodin)
- RAB25 (RAB25, member RAS oncogene family)
- HDHD3 (haloacid dehalogenase like hydrolase domain containing 3)
- ANPEP (alanyl aminopeptidase, membrane)
- HACL2 (2-hydroxyacyl-CoA lyase 2)
- SCP2 (sterol carrier protein 2)
- MCAM (melanoma cell adhesion molecule)
- HMGCL (3-hydroxy-3-methylglutaryl-CoA lyase)
- RAB14 (RAB14, member RAS oncogene family)
- FUNDC2 (FUN14 domain containing 2)
- ARMCX3 (armadillo repeat containing X-linked 3)
- PRDX5 (peroxiredoxin 5)
- ECHDC3 (enoyl-CoA hydratase domain containing 3)
- MFGE8 (milk fat globule EGF and factor V/VIII domain containing)
- RAB11B (RAB11B, member RAS oncogene family)
- THY1 (Thy-1 cell surface antigen)
- LOC105377329 (uncharacterized LOC105377329)
- BCAM (basal cell adhesion molecule (Lutheran blood group))
- PCNT (pericentrin)
- ALDH6A1 (aldehyde dehydrogenase 6 family member A1)
- SYNGR2 (synaptogyrin 2)
- CYBRD1 (cytochrome b reductase 1)
- HADH (hydroxyacyl-CoA dehydrogenase)
- KNSTRN (kinetochore localized astrin (SPAG5) binding protein)
- PSAP (prosaposin)
- SUN5 (Sad1 and UNC84 domain containing 5)
- HP1BP3 (heterochromatin protein 1 binding protein 3)
- LAMTOR5 (late endosomal/lysosomal adaptor, MAPK and MTOR activator 5)
- ESYT2 (extended synaptotagmin 2)
- EPHX1 (epoxide hydrolase 1)
- MECR (mitochondrial trans-2-enoyl-CoA reductase)
- LAMTOR3 (late endosomal/lysosomal adaptor, MAPK and MTOR activator 3)
- LAMTOR2 (late endosomal/lysosomal adaptor, MAPK and MTOR activator 2)
- SUCLA2 (succinate-CoA ligase ADP-forming subunit beta)
- MCCC1 (methylcrotonyl-CoA carboxylase subunit 1)
- CYB5R1 (cytochrome b5 reductase 1)
- SCD5 (stearoyl-CoA desaturase 5)
- PITRM1 (pitrilysin metallopeptidase 1)
- DCXR (dicarbonyl and L-xylulose reductase)
- SCCPDH (saccharopine dehydrogenase (putative))
- FLG (filaggrin)
- SLIT1 (slit guidance ligand 1)
- GNAQ (G protein subunit alpha q)
- TMEM205 (transmembrane protein 205)
- PAPOLG (poly(A) polymerase gamma)
- SLC4A2 (solute carrier family 4 member 2)
- LOC105373349 (uncharacterized LOC105373349)
- MCU (mitochondrial calcium uniporter)
- ANKHD1 (ankyrin repeat and KH domain containing 1)
- FAM177A1 (family with sequence similarity 177 member A1)
- ERP44 (endoplasmic reticulum protein 44)
- COL1A2 (collagen type I alpha 2 chain)
- PDLIM2 (PDZ and LIM domain 2)

Lower abundance (99):
- CDC40 (cell division cycle 40)
- TGFBR2 (transforming growth factor beta receptor 2)
- RPS18 (ribosomal protein S18)
- RPL12 (ribosomal protein L12)
- AP3S1 (adaptor related protein complex 3 subunit sigma 1)
- USP10 (ubiquitin specific peptidase 10)
- MBLAC2 (metallo-beta-lactamase domain containing 2)
- RPL14 (ribosomal protein L14)
- MICB (MHC class I polypeptide-related sequence B)
- RPSA (ribosomal protein SA)
- NELFE (negative elongation factor complex member E)
- PPP6C (protein phosphatase 6 catalytic subunit)
- EIF6 (eukaryotic translation initiation factor 6)
- LDHA (lactate dehydrogenase A)
- NOSIP (nitric oxide synthase interacting protein)
- MDN1 (midasin AAA ATPase 1)
- MRPS12 (mitochondrial ribosomal protein S12)
- RPS3A (ribosomal protein S3A)
- RANGAP1 (Ran GTPase activating protein 1)
- DDX20 (DEAD-box helicase 20)
- RPL11 (ribosomal protein L11)
- CTBP2 (C-terminal binding protein 2)
- RNA5SP229 (RNA, 5S ribosomal pseudogene 229)
- DDX17 (DEAD-box helicase 17)
- CCT5 (chaperonin containing TCP1 subunit 5)
- RPS17 (ribosomal protein S17)
- CCT8 (chaperonin containing TCP1 subunit 8)
- RPL23A (ribosomal protein L23a)
- PSMD6 (proteasome 26S subunit, non-ATPase 6)
- NOP14 (NOP14 nucleolar protein)
- CCT4 (chaperonin containing TCP1 subunit 4)
- CETN2 (centrin 2)
- ABCF1 (ATP binding cassette subfamily F member 1)
- CATSPER3 (cation channel sperm associated 3)
- RPS29 (ribosomal protein S29)
- BMS1 (BMS1 ribosome biogenesis factor)
- EIF3H (eukaryotic translation initiation factor 3 subunit H)
- TRAPPC8 (trafficking protein particle complex subunit 8)
- BYSL (bystin like)
- RPL26 (ribosomal protein L26)
- CCT2 (chaperonin containing TCP1 subunit 2)
- SIM2 (SIM bHLH transcription factor 2)
- RPS5 (ribosomal protein S5)
- CCT3 (chaperonin containing TCP1 subunit 3)
- MTAP (methylthioadenosine phosphorylase)
- PDS5A (PDS5 cohesin associated factor A)
- ZNRF2 (zinc and ring finger 2)
- HSP90AB1 (heat shock protein 90 alpha family class B member 1)
- RPL19 (ribosomal protein L19)
- PSME3 (proteasome activator subunit 3)
- EIF2S1 (eukaryotic translation initiation factor 2 subunit alpha)
- MIR6812 (microRNA 6812)
- EIF3M (eukaryotic translation initiation factor 3 subunit M)
- SYNCRIP (synaptotagmin binding cytoplasmic RNA interacting protein)
- RPL24 (ribosomal protein L24)
- UBE2A (ubiquitin conjugating enzyme E2 A)
- LOC105375028 (uncharacterized LOC105375028)
- RPS14 (ribosomal protein S14)
- EIF4A1 (eukaryotic translation initiation factor 4A1)
- MBD4 (methyl-CpG binding domain 4, DNA glycosylase)
- EIF2S3 (eukaryotic translation initiation factor 2 subunit gamma)
- GK (glycerol kinase)
- WDR77 (WD repeat domain 77)
- VPS25 (vacuolar protein sorting 25 homolog)
- LOC101928236 (uncharacterized LOC101928236)
- POLD2 (DNA polymerase delta 2, accessory subunit)
- CCT7 (chaperonin containing TCP1 subunit 7)
- EIF2S2 (eukaryotic translation initiation factor 2 subunit beta)
- RPL38 (ribosomal protein L38)
- IPO7 (importin 7)
- RPL10 (ribosomal protein L10)
- VARS1 (valyl-tRNA synthetase 1)
- POLR2B (RNA polymerase II subunit B)
- UBR5 (ubiquitin protein ligase E3 component n-recognin 5)
- NDUFB8 (NADH:ubiquinone oxidoreductase subunit B8)
- HSPA14 (heat shock protein family A (Hsp70) member 14)
- LOC105374685 (uncharacterized LOC105374685)
- IMPDH2 (inosine monophosphate dehydrogenase 2)
- TKT (transketolase)
- SENP1 (SUMO specific peptidase 1)
- PDCD6IP (programmed cell death 6 interacting protein)
- CBLL1 (Cbl proto-oncogene like 1)
- RPL23 (ribosomal protein L23)
- FKBP4 (FKBP prolyl isomerase 4)
- CCT6A (chaperonin containing TCP1 subunit 6A)
- RFC2 (replication factor C subunit 2)
- NUP93 (nucleoporin 93)
- RPS25 (ribosomal protein S25)
- HAS1 (hyaluronan synthase 1)
- CIAO1 (cytosolic iron-sulfur assembly component 1)
- RTN4IP1 (reticulon 4 interacting protein 1)
- EIF3D (eukaryotic translation initiation factor 3 subunit D)
- PPP6R3 (protein phosphatase 6 regulatory subunit 3)
- HSP90AB2P (heat shock protein 90 alpha family class B member 2, pseudogene)
- MTX3 (metaxin 3)
- BRD2 (bromodomain containing 2)
- XRCC1 (X-ray repair cross complementing 1)
- HNRNPA1 (heterogeneous nuclear ribonucleoprotein A1)
- PREX1 (phosphatidylinositol-3,4,5-trisphosphate dependent Rac exchange factor 1)

Gene set: OVKATE
cell line derived from Ovarian Carcinoma Tumour (Cell Model Passports, SIDM00466)
Link: https://cellmodelpassports.sanger.ac.uk/passports/SIDM00466
